Organism: Homo sapiens
Source: Harmonizome dataset HuBMAP ASCT+B Annotations
Set type: cell type
Association: gene-cell type associations from curated genetic association studies
Measurement: association by various assays and literature curation

Genes (8):
- TAGLN (transgelin)
- SMN1 (survival of motor neuron 1, telomeric)
- COL16A1 (collagen type XVI alpha 1 chain)
- ACTA2 (actin alpha 2, smooth muscle)
- SULF1 (sulfatase 1)
- COL1A1 (collagen type I alpha 1 chain)
- COL4A1 (collagen type IV alpha 1 chain)
- COL5A1 (collagen type V alpha 1 chain)

Set: Kidney_CT1_Myofibroblast
Link: http://purl.obolibrary.org/obo/CL_1000691
